Natural Killer CL0000623
Homo sapiens, Enrichr library Azimuth Cell Types 2021

Set type: marker genes of a cell type
Resource: https://azimuth.hubmapconsortium.org/

Genes (12):
CD247, FCGR3A, SH2D1B, TXK, SPON2, KLRD1, PYHIN1, KLRF1, PRF1, NKG7, GNLY, GZMB
